Organism: Gallus gallus
Source: Gene Ontology annotations
Aspect: molecular function
Evidence codes: IBA biological aspect of ancestor

Genes annotated directly (2):
- A0A8V0XUZ9: enables, IBA
- SLC35D1 (solute carrier family 35 member D1): enables, IBA

GO term: UDP-N-acetylgalactosamine transmembrane transporter activity
Enables the transfer of a N-acetylgalactosamine from one side of a membrane to the other. N-acetylgalactosamine is a substance composed of N-acetylgalactosamine, a common structural unit of oligosaccharides, in glycosidic linkage with uridine diphosphate.
Identifier: GO:0005463
Parent terms: is a pyrimidine nucleotide-sugar transmembrane transporter activity
